# MYSM1 (Myb like, SWIRM and MPN domains 1)

Organism: Homo sapiens
Source: ChEA3 tissue library, ovary
Content: genes co-expressed with the factor in samples of this tissue

Co-expressed genes (300):
ZZZ3, NR2C2, EFCAB14, DDX17, OGT, ZNF644, ZNF518A, PHF20L1, RBM12B, ZNF107, PATJ, NKTR, PKN2, DOCK7, TASOR2, MACF1, ATM, VPS13C, DPP8, ASH1L, USP1, WAPL, WDR26, ZC3H11A, AP000769.1,
HP1BP3, ZKSCAN8, EPC2, ZNF800, RICTOR, BMPR2, RASA2, AFF4, RIC1, TRIP12, REV1, BIRC6, CCNT2, GPBP1L1, ASXL2, SF3B1, DNAJC13, PHIP, CCDC50, SLC25A36, CCDC14, SPRED1, SH3GLB1, BTAF1, PSME4,
ZBTB1, VCPIP1, RP11-488L18.4, PURB, STRN, BLTP1, ZBTB38, KMT2C, TMEM87B, EEA1, ZMYM4, RLIM, MKLN1, CD2AP, HECTD2, PPM1A, ICE1, USP34, ATF7IP, RAB3GAP2, ZBTB41, DICER1, CLOCK, PPP3CB, RIF1,
LPP, ACTR2, ZNF770, HOOK1, SYNE2, ZNF84, ZNF292, KDM3B, CARF, MON2, HEATR1, NSD1, CDC42BPA, MOB1B, SECISBP2L, SMCHD1, PIK3CA, UBN2, AC159540.14, AC003989.3, MAN1A2, QKI, MORC3, UBR5, NHLRC2,
JAK1, ZNF117, DMTF1, CREBRF, SETX, PIKFYVE, MTX3, ZYG11B, AKAP9, SFT2D2, SNX13, LATS1, CUL5, ZHX1, CEP192, DMXL1, BNIP2, ZRANB2, CRYBG3, SP3, TMEM131, TTC14, TNKS2, TMEM181, EFR3A,
HIPK3, OTUD4, ZNF623, ELK4, UHMK1, EPC1, PTK2, ERCC6L2, AL590762.10, XPO1, UBR2, FAM13B, MTND5P26, KRIT1, TTC3, ZMYM2, SCAF8, AC007000.10, USP54, ZNF33A, CDK17, ARFGEF1, OXR1, MTND2P2, ATP2C1,
NRIP1, ZNF148, RP11-458F8.1, PWWP2A, PJA2, PDS5A, PANK3, SKIC3, VPS13B, STAG1, MAP4K3, JMJD1C, MYO9A, FNIP1, KCTD12, NDUFB4P6, RP11-553D4.2, SUCO, ZNF451, NIPBL, KLF3, OSBPL8, TENT2, CANX, NR1D2,
GTF2I, ARL5A, STEAP2, CREB1, AFTPH, DDX6, ZNF33B, KANSL1L, MED23, DENND11, CAPRIN1, ATP11B, ARFGEF2, GOLM2, G3BP1, VPS54, FBXL3, UBR1, VPS13D, ZNF655, ITSN2, SPG11, TRGV7, PTAR1, ATOSA,
PIK3C2A, SCAF11, ZC3H7A, FHIP2A, BICRAL, TAB2, FAM91A1, AVL9, DCTN4, DENND4A, U2SURP, LYSMD3, DUTP1, ANKIB1, CEP135, OMA1, FBXL4, CAMSAP2, PPP4R3B, UTRN, THUMPD1, XIAP, RP11-330C7.3, PHC3, RP4-631H13.6,
USP6NL, RALGAPB, ZBED6, PTBP3, GTF2A1, ZNF808, MIOS, TARBP1, TIA1, ZNF680, SLC35A3, HIVEP1, ABI2, HCFC2, AIDA, ZDHHC17, DNAJB14, RANP4, SESN3, BRWD1, GREM1, FBXW11, SOS1, ZFYVE9, UBE3A,
PAPOLG, PCF11, ZMYM1, FRYL, RPL5, C5orf24, TRAPPC8, LIMS1, RMP64, PBRM1, MBNL1, SMC5, MAP3K1, UBXN7, TTC21B, SLMAP, MAP3K7, AC019070.1, MED17, PUM2, RNF103, MARF1, NOTCH2, ZMYND11, POLR2M,
SCYL2, RBM27, CGGBP1, ZFP62, WRN, ZNF678, KLHL27, NSD3, RNF11, TAOK1, PRP4K, CEP97, FCHO2, LIFR, ZNF322, SNRK, YTHDF3, NBR1, BNIP3P40, PCMTD1, PPIP5K2, UBXN4, FNBP1L, APAF1, CNOT1
